Set: PMC4849272 F3
Species: Homo sapiens
Database: Enrichr library PFOCR Pathways 2023
Study: PMC4849272
Set type: genes read from a pathway figure of a published paper
Resource: https://pfocr.wikipathways.org/

Genes (10):
- ERFE (erythroferrone)
- HFE (homeostatic iron regulator)
- IL6R (interleukin 6 receptor)
- JAK2 (Janus kinase 2)
- SMAD4 (SMAD family member 4)
- SOSTDC1 (sclerostin domain containing 1)
- STAT3 (signal transducer and activator of transcription 3)
- TF (transferrin)
- TFR2 (transferrin receptor 2)
- TRF
